Gene list: ventral subnucleus of MG
Species: Mus musculus (genes given as human orthologs)
Database: Harmonizome dataset Allen Brain Atlas Adult Mouse Brain Tissue Gene Expression Profiles
Set type: tissue
Association: gene-tissue associations by differential expression of gene across tissues
Measurement: gene expression by in situ hybridization

High expression (619):
SIRAL2 AP3D1 IRF2 RPL11 PEX26 SF3B5 TLE1 GIP UNC13C PGM5 FBXL8 IFIT2 GABRA5 TDRD5 PABPC1 CPSF6 MINDY3 CTSF NLRP4 OR4K2 PSMD6 LIN37 HAUS6 ARL1 OSMR
TNNT1 TELO2 DPH1 SLC35E4 CLK4 TOMM6 NBEA WFDC8 ACOT1 STK38 NFKBIL1 EIF5A ATM PCDHA2 BCL7C USP51 AMN GJB3 GRXCR1 GTF2F1 REEP2 GPR3 SERPINB2 WDR38 CZIB
GRINA SFMBT2 TNMD SHISA9 FUCA1 TPRG1 CCNO ACOT4 ARL6IP5 SRA1 EEF1AKMT2 ZP3 PDXP ZFAT GDAP2 PTPRE SAA2-SAA4 CCDC121 ZNF672 CLIP2 TTC8 GGT7 MYCL SH3BP5 HOXD4
GPC4 SEPTIN5 TNFRSF25 LHX4 SLC25A41 DDX46 RPS15A MDM4 LAT NDUFS3 PEA15 KLC3 MFAP3 MTCH1 CRISPLD1 PRMT7 BTBD7 PPP1R27 SCAF11 ARSB SENP2 NOL4L CSTF1 CTLA4 RNF4
NPAS4 CDNF ABCE1 SLC22A25 HS2ST1 BTBD9 MRI1 TSPOAP1 CDH9 IL9R PPM1M CCDC169-SOHLH2 MTFP1 RSRC1 USP36 SLC25A51 SMYD5 PDCD1LG2 AK4 DCAKD RPL19 SLC25A45 C21orf91 FYCO1 MTFR1L
PHEX PJA2 TRIM33 GBP6 CD93 DKK1 HAUS5 BAZ1B CHST15 GNRH1 SLC44A5 BTC CTDSP2 PPP6R3 RHBG SCN8A ATF6 UHRF2 TRIM9 NDUFS4 SIPA1L3 REV1 DNM1L FGFBP3 MSL1
PTGIS RPGRIP1 PRSS58 TIPE3 RPL18A BRAT1 COG4 THPO IL1R1 CPT1C GOLPH3 EIF3E AP3B2 DENND6A TDO2 IL5 SEMA5A UGT1A1 VSIG8 CLVS2 KRT12 NOP2 ACSM5 ERCC6L2 PRDM6
TANC1 TENT4A MMP2 KRT8 YBEY SLAMF6 KRT27 C9orf43 SLC39A6 MED12 SEC24D MFAP5 CYB5R4 THAP11 HDAC10 RNF19A TMED9 PKIA LRRC7 FERMT1 CKAP4 TRPA1 KDM7A ST7 FBXL21P
FMO4 AP1G1 NYX NANS FKBP5 SH3TC2 BANP SLC13A3 RASA1 PLXNA2 RAPGEF3 IP6K2 EXTL2 RAB28 DENND2B NSMCE3 NEK1 POU4F3 COPS7B CRISP1 RRAS2 POLR3GL TBC1D22A CRY1 RASL10A
RAB3IP KCNG3 YTHDF3 ZNF35 TAB2 TEDDM1 CCDC85A VPS35 MMD2 DARS1 NUP85 MRPS28 DNAJC28 BTNL2 MAD2L1 OR2T8 SUZ12 SPATA4 LY6G5B ASF1A BHLHA9 CRLF1 ADGRB3 RHOB GPBP1
NEDD9 GRB14 TACC3 ITIH4 TUSC1 STXBP6 CEL TRMT44 SLC22A6 ORAI2 BLOC1S4 JPH1 ELFN2 CLPTM1L BNIPL IFT57 EHD1 SLF2 RAB38 ELP2 CFAP45 CLEC16A TMEM52 ZBTB6 PRDM5
STRA8 CASZ1 AMER3 KCNU1 SLC29A4 SETD3 ZPLD1 CYSLTR2 INPP4B TSNAX RPL7 SEC23IP PTBP2 B3GALT2 DNAJC5B PALM2AKAP2 TTI2 MTA2 HDAC1 ANKS1B FUBP1 ARFGAP2 ETV2 EGLN1 CCDC43
AGK KNL1 CNOT8 RECQL5 MCM2 FLAD1 RFC2 CLIP1 SPON1 PCDHGA4 SH3GL1 MS4A3 NR4A3 GNG5 VCAM1 PROZ WHR1 OR51E1 MEGF9 SPAM1 ARPC5L PTPN3 PLCZ1 PKP2 GNAT1
GPR152 IRF6 UBALD2 CD28 PCGF6 DGKH NUP37 DUSP12 SLC6A13 PSME2 NIM1K ERGIC1 FYN CARMIL1 MUSTN1 LILRA5 ZDHHC12 QRFP SCARB1 SURF6 VGLL2 RRP9 FAM110C SLC24A3 DSCC1
RGS14 SLC8B1 VPS72 MFSD2B C1RL INSIG2 UQCR11 WBP11 TAF9B GJB2 CHCHD5 CTNND1 COL1A2 SLC4A7 ARMH1 SV2A NAA40 EPHA6 ECHDC2 IL20RB SLA2 NRAP RNF112 TOPORS QRICH2
FBN1 KCTD6 CRTC1 TSPYL1 EDC4 ADARB2 FAT4 ATG13 RNF126 OR8I2 LMO7 SFSWAP TRIM26 SELENBP1 PWWP2A IQGAP2 MRPS24 GNAQ IGF2 LYSMD4 ACTRT3 RAB11B THOC1 TSPO2 MGAT4C
CUL1 PAQR9 TNF DUSP18 OTOP3 ADCY9 KLHL28 ACSL4 CREB5 CNBP LYST MICALL1 C12orf57 TIGD5 SPN MAP3K21 DIO2 KLRB1 GLIS3 RNF141 CDH5 MYSM1 TNRC6C VSIG10 ELL3
TERB1 PTPRA FOXD1 EDAR RLF TWIST1 GCM2 AP5M1 PPP1R17 DSP ASPSCR1 MBTD1 EVC ERN2 CAMSAP1 AKT3 RNASE12 RRAD ELMO2 POP5 PNPLA1 KCNC2 CCN5 ANXA6 TENT4B
NOB1 BLTP2 SSX2IP SAR1A MRC1 CCDC177 MVP PALLD RLIM DGKA RPS14 ZNF384 THBS3 GHDC GPR12 PPFIA2 DPAGT1 CDON NUP188 CTRC RGS16 BTBD6 SERPINB13 TTC19 ADAMTS15
NSMCE4A VANGL1 RPS10 GJC1 NSF OR6S1 PCDHGB2 ZCWPW1 GGA1 EDARADD OR11A1 NFYC AREL1 EDEM2 MTMR12 SH3D19 BARX1 GAS2L3 KLHL25 HIGD1C PLAU MLLT10 FBLN5 DHX33 CYC1
MAP3K12 EPHA7 ADGRF5 AGFG1 ATP7A NEO1 DCC NME4 ERCC6L RECQL PCDH9 FOXK1 VPS18 KLK10 HIC1 TMC7 PPRC1 ARHGEF25 WDR77 SEPTIN12 ACOT8 C1orf185 SLCO2B1 CRNKL1 PRKCD
GANAB C1QL2 DPY19L4 GALNT17 TEAD1 TXK FOXN2 CYP7B1 CCDC136 NME7 ASTL EFCAB7 RTP2 PIAS2 RPL7L1 C1R THRAP3 TMEM181 TBCK HOXB4 NOTO PLEKHG1 SKA1 ZMAT4 ZNF445
ADAMTS14 STRN4 P2RX7 CPNE4 TBC1D32 SLC29A1 MPDZ SETD2 GSE1 CCBE1 IL10RA SF3B3 ARHGAP39 TCF7L2 AXDND1 ABHD12B ERH TNFSF15 MYOC CCDC159 SCYL3 PI4K2B TDRD1 MAPK7 NR2E3
TERT MAPK14 NR3C2 SYT14 HECA FLI1 ABHD17C GABBR2 ILF3 STARD13 RAB37 ETS1 GPN1 LZTR1 CACNA1C MED24 TMEM61 MEX3D ZC3H3 CDK5R1 DUS3L CYTIP ZNF292 INAVA HEPHL1
IL12RB2 ST6GALNAC3 MAT2A NTNG1 PNMA3 ARL8A CNOT3 ZCCHC7 ENTREP2 CPOX TM9SF3 CCDC63 HENMT1 MYO5B CEP250 SFI1 CDC26 CCNJ RALGAPB

Low expression (648):
ERVFRD-1, ST6GALNAC4, DIO1, ST6GALNAC1, JAM2, THUMPD2, FTMT, MYO10, KRT75, ZNF395, KRT40, TSC22D1, STAMBPL1, SPTSSB, RUBCNL, PCDHB14, PREX1, TMEM132D, ELMOD2, GREM1, NDUFB4, ADORA3, BBS5, CFTR, EMILIN3,
LIN28B, UBL5, MTO1, OR4N5, LOC101929469, ZFAND2A, TCF15, GPR62, CLN6, ALOX5, TAS2R40, MINPP1, TTC9C, CPNE3, OR1D2, TAL2, P2RX2, XPNPEP2, TMEM231, SMIM8, CHAF1B, STK40, TIGD3, BMP10, RALB,
PILRB, FOXS1, DIPK2A, SLC17A2, FPGS, BEAN1, MCM3AP, SP8, BEX3, CAMKMT, THTPA, STK11IP, DACH2, DNAAF9, INO80C, USP50, BMPR1B, H1-2, TASP1, PPID, CEACAM19, ITGA2B, RPGRIP1L, NPB, RHBDL3,
DNMT3A, UPB1, ELF3, RPS27A, FCN1, TAS2R16, NODAL, SLC24A5, FANCD2, KLK5, VEGFD, MMP7, PRMT3, INCENP, GSTCD, BCLAF3, TTK, GJD4, LRRC43, PRAP1, CCDC191, ANKFN1, TCP11L1, TBX20, PYY,
GFI1, CTDP1, RDH16, CRYBA2, AMBP, CRYBG2, MIA, SLPI, BIRC5, ZNF879, LIMD1, FAM168B, CDKN1A, PLK3, CD79B, PINX1, FEZF1, ITFG2, NKG7, ACP6, GARIN2, ATG7, STAG2, HTATIP2, IRGC,
ITGA2, NSUN6, TYW3, MLANA, LCORL, MAB21L1, ANKRD60, EPOP, GTF3A, MRPS2, DEPDC7, HSPG2, WASF3, ASIC5, ARID3A, CCNH, DTL, LETM2, MAGEA11, ATP1A1, HIBCH, F7, LDLRAD4, PPP1R3F, DNAAF11,
GRK4, ATP23, CIMAP1C, SMPDL3A, XIRP2, KLK14, C16orf54, VDR, ATP6AP1, SOX5, UTRN, CNIH1, SLC16A5, SLC35F6, PPIH, INHBE, PLG, GIMAP4, KLHL32, SCGB3A2, ZNF799, CDK15, UBE2V2, MTRFR, SMIM5,
RPP21, SCN9A, PRPS2, VRTN, RHOQ, CD3G, GHRH, DNAAF5, MMP1, NMB, TRPM5, CPXM1, SLC67A2, RBPJ, WDPCP, UBQLN2, CABCOCO1, LARS2, ATP1B4, MIEN1, TEX35, IHO1, FAM78B, LIPH, NPR3,
ADRA1A, METTL14, PSMD1, TEX264, EAF2, TEX28, CDC50B, IQCF5, BLOC1S1, GTSE1, RNASEH1, CAPZA3, GULP1, GOLGA5, RFC3, ISG15, ISG20, HIF1A, TNFRSF14, SPMAP2L, YARS2, GKAP1, TMEM185A, CDC34, IDE,
FCF1, HILPDA, KLF11, USO1, ERICH6B, OR10S1, FGF23, NRG4, CDKL4, DYNLT2B, SLC20A1, MRPS6, SPECC1L, CD180, VAMP5, ZC3H12C, HDAC3, SGSM3, VAPA, ATOX1, KRT71, YES1, NEUROD4, MLF1, SLC35F4,
MTMR6, PTGER1, TMEM207, LSM10, CYB561D2, ARL6, AKR1D1, ASB4, CLEC5A, S100A8, CAVIN2, SLC1A4, ATR, VPS29, MGARP, CD274, NAGLU, KLHL14, WDTC1, NFKB2, MED23, TSPAN15, MRPS23, PCLAF, BET1,
SRD5A3, HOXD8, CIMIP5, PIGF, OC90, SPIDR, LYRM9, ALPG, CASC3, ARFIP1, HCK, RPAP1, NME5, NUDCD2, AVPR1A, SLC7A13, DOK2, ITGAX, ARTN, GYS1, EDEM1, CORIN, GPR6, LSG1, DAND5,
TPH1, GRHL2, NAP1L4, LRIF1, KCNJ14, TBX3, TBC1D23, NAT10, CYB5D1, NANOS3, ALDH16A1, ZNF503, CFAP69, PADI4, ZMPSTE24, MOB3A, TMEM260, C20orf96, DND1, DLL4, CFAP20, SLC5A1, HNF1A, NHLH1, CD22,
TRAPPC2, SERINC3, SAXO4, RPS6KA6, SPX, ZC2HC1C, SPRYD4, ASB10, CD72, SLC22A24, SIT1, ACTBL2, IGSF5, ACACB, CIDEB, RD3, KATNBL1, GINS1, ZNF800, CAPSL, SLC30A10, SUSD3, CHSY3, CETN3, CMC2,
HSD3B2, UGP2, LNPK, NPFF, SOCS5, CYP2E1, ZNF266, KNSTRN, CNGA2, FHAD1, NCCRP1, PSMG2, SNORC, C4orf46, DENND2C, VCPKMT, DPYSL2, LAMTOR1, BSDC1, ZBTB40, TOPBP1, GC, DYNLT4, SNX13, CCDC126,
SCAMP3, SPRR3, SRBD1, RNF38, COPS3, LRRC27, IFT27, MOSPD1, CCDC122, CDC42BPG, PLA2G2D, EPM2A, FIG4, SYNC, CCDC18, SNRNP35, BACE1, VPS35L, FOLR1, HMGXB3, OR4K5, VAT1L, EMC6, ENY2, ATP6V1A,
DNAH14, TMEM62, PARD3B, IRX4, ZBTB21, CUL4A, DNAJB7, ODF1, MTOR, COMMD10, FOXA2, TMED3, DRC3, BPI, OSCP1, WFDC5, OR10Q1, SLC61A1, LEO1, TSTD2, APOC2, GUCY2D, SEC24C, CEP126, FANCM,
EPB41L5, PDK4, AKR1B10, N4BP3, PRSS27, ATP6V1H, EBNA1BP2, NPAS3, TNPO1, COPS6, DSTN, CSN2, PHOX2A, SLC25A3, FBLN2, NOG, SEL1L, AASS, GP1BA, PDILT, HSP90B1, CDC14A, SMIM14, PNP, DHX38,
ETFDH, BANF2, PAK4, BIRC3, ELAVL1, SDF4, TRMT9B, RTN4IP1, CYP11A1, COL6A6, SLC5A2, ADAM28, LAPTM5, HOXB6, TMTC3, PALM2AKAP2, PIM3, CFAP36, ARL14, PTGR1, ZBTB41, DRC2, CPNE1, EPYC, PSMB1,
TNFRSF10A, COX6A1, KCTD8, UBE2N, HERC4, LY9, DLEC1, DHX35, SLC25A30, SLC10A1, CLEC4A, ZBTB25, RNF168, MAP3K19, MAOB, MYL6B, NEK9, NR0B2, AMFR, LRRC36, TICRR, ELOC, KCNT1, ALDH3A1, GPX1,
EPHA2, PATL2, CPT1A, RETREG1, OMG, FCRL5, PPP2R2B, PATL1, ANXA9, FMNL3, CD226, CATSPER2, G6PC2, TLX2, XKR6, ZKSCAN5, ATRX, PCSK7, MST1, SMPD1, TTBK1, EEF1E1, WNT16, TAS2R7, PSMF1,
PPTC7, SLC5A11, HOXC11, SPDEF, KRT73, CCDC83, VPS37A, NAA10, SENP5, DYDC2, EFHD2, MAMSTR, SPG11, GJA8, TYW2, VARS1, PSMB11, DNAH6, FOXL1, DNAJC24, HS3ST2, GATAD1, SHISAL2B, CYB5R2, F2RL2,
DEPTOR, ETFRF1, BCKDK, UBASH3A, HIKESHI, MOSPD3, PSMD8, MMP15, PLEKHS1, GABARAP, GABRR1, RNF115, INTS2, CS, NME2, DRG1, SLC40A1, SCEL, RIOX2, SRR, GPR75, CHST7, FOSL1, CISD2, CLCC1,
ARMC8, R3HDML, RUVBL2, FAM181B, HMMR, TGFBR2, RPRD1B, MIA2, CAMSAP3, TTC24, DUSP13B, MRGPRX3, CA14, SPDYA, ANKRD11, TRIM72, KBTBD12, CRTAM, DARS2, PRKCSH, ASB5, ZNF2, H1-3, MYOT, LOC100507656,
KLKB1, SELP, RAB29, SERPINA5, DNAH5, NCOA7, BRCA2, HOXC13, SNAPC5, LSM4, PSKH1, QRICH1, ABHD11, LZIC, CDKAL1, C22orf23, APLF, PPP1R3D, MAGEB5, STXBP1, TJP3, RGMA, CHEK2, HEXIM2, KLHDC9,
GPR143, TRPM7, TMEM255B, CLEC1A, PMEPA1, TIFA, PIERCE1, NGRN, GPC2, MIGA1, ZNF32, PDE6D, FAM53C, KCTD20, TAP1, KIAA0040, SNRPD3, ABCC12, ANKS6, FFAR4, CCDC9B, MKRN3, DPH7
